Organism: Homo sapiens
Source: Enrichr library Rummagene transcription factors
Set type: gene sets mined from supplementary tables of open-access papers
Resource: https://rummagene.com/

Genes (66):
- CAVIN3 (caveolae associated protein 3)
- HELZ2 (helicase with zinc finger 2)
- PRDM5 (PR/SET domain 5)
- PRDM7 (PR/SET domain 7)
- PRDM8 (PR/SET domain 8)
- PRDM9 (PR/SET domain 9)
- PRDX1 (peroxiredoxin 1)
- PRDX2 (peroxiredoxin 2)
- PRDX3 (peroxiredoxin 3)
- PRDX4 (peroxiredoxin 4)
- PRDX5 (peroxiredoxin 5)
- PRDX6 (peroxiredoxin 6)
- PREB (prolactin regulatory element binding)
- PRELID1 (PRELI domain containing 1)
- PRELID2 (PRELI domain containing 2)
- PRELP (proline and arginine rich end leucine rich repeat protein)
- PREP (prolyl endopeptidase)
- PREPL (prolyl endopeptidase like)
- PREX1 (phosphatidylinositol-3,4,5-trisphosphate dependent Rac exchange factor 1)
- PREX2 (phosphatidylinositol-3,4,5-trisphosphate dependent Rac exchange factor 2)
- PRF1 (perforin 1)
- PRG2 (proteoglycan 2, pro eosinophil major basic protein)
- PRG3 (proteoglycan 3, pro eosinophil major basic protein 2)
- PRG4 (proteoglycan 4)
- PRICKLE1 (prickle planar cell polarity protein 1)
- PRICKLE3 (prickle planar cell polarity protein 3)
- PRIM1 (DNA primase subunit 1)
- PRIM2 (DNA primase subunit 2)
- PRIMA1 (proline rich membrane anchor 1)
- PRKAA1 (protein kinase AMP-activated catalytic subunit alpha 1)
- PRKAA2 (protein kinase AMP-activated catalytic subunit alpha 2)
- PRKAB1 (protein kinase AMP-activated non-catalytic subunit beta 1)
- PRKAB2 (protein kinase AMP-activated non-catalytic subunit beta 2)
- PRKACA (protein kinase cAMP-activated catalytic subunit alpha)
- PRKACB (protein kinase cAMP-activated catalytic subunit beta)
- PRKAG1 (protein kinase AMP-activated non-catalytic subunit gamma 1)
- PRKAG2 (protein kinase AMP-activated non-catalytic subunit gamma 2)
- PRKAG3 (protein kinase AMP-activated non-catalytic subunit gamma 3)
- PRKAR1A (protein kinase cAMP-dependent type I regulatory subunit alpha)
- PRKAR1B (protein kinase cAMP-dependent type I regulatory subunit beta)
- PRKAR2A (protein kinase cAMP-dependent type II regulatory subunit alpha)
- PRKAR2B (protein kinase cAMP-dependent type II regulatory subunit beta)
- PRKCA (protein kinase C alpha)
- PRKCB (protein kinase C beta)
- PRKCD (protein kinase C delta)
- PRKCE (protein kinase C epsilon)
- PRKCG (protein kinase C gamma)
- PRKCH (protein kinase C eta)
- PRKCI (protein kinase C iota)
- PRKCQ (protein kinase C theta)
- PRKCSH (PRKCSH beta subunit of glucosidase II)
- PRKCZ (protein kinase C zeta)
- PRKD1 (protein kinase D1)
- PRKD2 (protein kinase D2)
- PRKD3 (protein kinase D3)
- PRKDC (protein kinase, DNA-activated, catalytic subunit)
- PRKG1 (protein kinase cGMP-dependent 1)
- PRKG2 (protein kinase cGMP-dependent 2)
- PRKRA (protein activator of interferon induced protein kinase EIF2AK2)
- PRKRIP1 (PRKR interacting protein 1)
- PRKX (protein kinase cAMP-dependent X-linked catalytic subunit)
- PRKY (protein kinase Y-linked (pseudogene))
- PRL (prolactin)
- PRLH (prolactin releasing hormone)
- PRLHR (prolactin releasing hormone receptor)
- THAP12 (THAP domain containing 12)

Gene list: PMC3921136-CIN-13-2014-021-s001.pdf-158-PRDM4 PRDM4
Study: PMC3921136
